Cebpb (CCAAT/enhancer binding protein beta) (part 4 of 8)
Mus musculus, UniBind robust binding sites

Method: ChIP-seq peaks with a well-placed motif match, within 1000 bases of a transcription start site; from most of the collection's experiments

Genes with a site, most supported first, continued:
ENSMUSG00000094179, Mthfs, Plscr1, ENSMUSG00000101357, Pcolce2, Gm16127, Gm3081, Gm29154, Ip6k1, 4930535L15Rik, Wdr6, ENSMUSG00000052724, Stag2, Foxo4, Rlim, Tspan6, Gm4997, Vcpip1, Gm39590, Sulf1, Gm37580, Ecrg4, ENSMUSG00000088973, Platr12, Gm28497,
Cxcr1, Arpc2, Asic4, Ap1s3, ENSMUSG00000067106, Farp2, D2hgdh, Gm37642, Serpinb2, Tmem183a, F13b, Gm37669, Rxrg, Nr1i3, Slc30a1, ENSMUSG00000111165, ENSMUSG00000097739, Gm47485, Marcks, Gm31378, Sim1, Psap, Pcbd1, Cabcoco1, Gm47015,
Txnrd1, Ascl4, Ntn4, Gm29684, Gm15666, Zfc3h1, Mdm2, Gm47837, R3hdm2, Ptges3, Gm31793, Smtn, Sf3a1, Ccdc157, Gm11032, Mrps24, Gm12016, Gm37439, Bod1, Zfp354a, Gm22884, Gm12238, H2bc27, Zfp867, Haspin,
Gemin4, ENSMUSG00000082550, Gm11199, Mir142b, Mir142, H1f9, Kif18b, Gm15642, Fads6, Slc16a5, Birc5, Gm46323, Gm25408, Klhdc1, ENSMUSG00000113143, Rab15, Rbm25, Gm29361, Gm47447, Pomt2, Sptlc2, Bdkrb2, ENSMUSG00000106325, ENSMUSG00000104593, ENSMUSG00000113259,
Chrm3, H1f4, Mrs2, Gm17083, 4930529N20Rik, Gm15809, Sirt5, Thoc3, Fbp1, Uqcrb, Lysmd3, Vcan, Cmya5, Zbtb35, Cdhr18, Thrb, Gm30108, Gm47907, Gm48004, Sfmbt1, Mbl1, ENSMUSG00000115410, Pip4p1, Oxa1l, Lrp10,
Dhrs2, Chrna2, Gm33121, Gm49093, Gm49106, Gm49107, Cdh9, Sdc2, Gm49439, Phf20l1, Ccn4, ENSMUSG00000115693, Zfp251, ENSMUSG00000095245, L3mbtl2, Lrrk2, Pfkm, 4930578M01Rik, Krt8, Zc3h7a, Gm15950, Gm49595, Snap29, Pi4ka, Gm16863,
Gm49518, Stfa3, Gm26369, Eva1c, ENSMUSG00000116846, Fndc1, 4930452A19Rik, ENSMUSG00000116940, Zfp948, Zfp945, Hmga1, Gm49774, ENSMUSG00000066170, ENSMUSG00000097714, 1700030A11Rik, Gm50019, Gm50240, Zfp811, Gm26693, Zfp952, ENSMUSG00000092602, Abhd16a, D17H6S53E, Gm20522, Rpp21,
Gm25973, ENSMUSG00000084288, Ptprm, Cebpz, Ndufaf7, Gm37555, Thada, Msh6, Fam13b, Gm26972, Ptpn2, ENSMUSG00000024869, Nudt8, 4833408A19Rik, A430093F15Rik, Ifit2, ENSMUSG00000097740, Hoga1, Avpi1, Btrc, Gm19557, Sorcs1, Fhip2a, B230217O12Rik, Gm37520,
ENSMUSG00000075525, Bmi1, Setx, Ralgps1, Zeb2os, ENSMUSG00000082114, Fign, Gm13577, Gm13576, Or4c123, Psmc3, Gm13778, Lrrc4c, Gm14137, Dut, Ankef1, Abhd12, 6820408C15Rik, Zcchc3, Sack1d, Lpin3, L3mbtl1, Gm14302, Gm20458, Zswim1,
Gm16337, ENSMUSG00000083388, Gm26850, Gm24150, Gm38313, Gm19439, Sema6c, Otud7b, H2ac21, Hjv, Acp6, Hsd3b3, Gm43245, St7l, Capza1, Gm43097, F3, Gm43823, Arln, 4933405D12Rik, ENSMUSG00000106230, Slc39a8, 1110002E22Rik, Nexn, ENSMUSG00000099186,
Gm37386, Gm11809, Dpy19l4, ENSMUSG00000078772, Or13c7b, Zcchc7, ENSMUSG00000088892, Acnat2, ENSMUSG00000082111, Gm12511, Orm3, ENSMUSG00000087517, Cyp2j9, Sgip1, Zyg11b, Laptm5, Zfp593, Zfp933, Exosc10, Pank4, Ube2j2, ENSMUSG00000104891, Gsap, ENSMUSG00000073152, Cdk5,
AI839979, Gm43695, Htt, Cracd, ENSMUSG00000103529, Ugt2b1, Ugt2b36, Hpse, Spp1, Pkd2, Sart3, Gm17122, Nupr2, Sbds, Gm38082, Pcolce, Zfp113, Usp42, Cdk8, D5Ertd605e, Hmgb1, Stard13, Gm29591, LOC118567373, Chchd3,
Zfp282, Mir148a, Gm15054, 6430584L05Rik, Pyurf, Nat8f2, Gm44170, Gm44236, Slc41a3, ENSMUSG00000097693, 1810044D09Rik, Klrk1, ENSMUSG00000107565, Gm19434, Slco1b2, Mir935, Zfp128, Lncob1, ENSMUSG00000090075, Tshz3, ENSMUSG00000108783, Prrg2, Cd37, Gm44936, ENSMUSG00000094304,
Gm36011, Eed, Gm45187, Gm15635, Ppfibp2, Cyb5r2, Tead1, Rbbp6, Zfp747l1, Zfp764, Zfp629, 5830432E09Rik, Igf2os, Ccnd1, Pnpla6, Xab2, Pet100, Gm44776, Gm45073, Gas6, ENSMUSG00000110367, Palm3, Gm45290, Ces1c, ENSMUSG00000093005,
Ces2b, Wwox, Cmc2, Cenpn, 1700016A09Rik, Gm45893, Itgb1, Mre11a, Ppan, Smarca4, Gm47873, Rgl3, Gm47775, ENSMUSG00000110747, Cbl, Mpzl3, Gm48840, Csk, Gm37663, Leo1, Gm47501, ENSMUSG00000111757, ENSMUSG00000094263, Bcl2a1d, Gm37560,
Ctsh, Gm36957, Rpl29, Gm9917, Uba7, Uqcrc1, Slc35a2, AA414768, Bcorl1, Nap1l2, Armcx3, Tceal8, Gm8199, Gm37329, Paqr8, Slc67a2, Wdr75, Gm8357, Gm28319, ENSMUSG00000102642, Ikzf2, Mogat1, Snora75, Ugt1a9, Lrrfip1,
Bcl2, Gli2, Gm37470, Gm38038, Sec16b, Gm26224, Gm22357, Gm22489, ENSMUSG00000092188, Mpz, Sdhc, Cep170, Gm38161, A130010J15Rik, Stx7, Gm15271, Gm8948, Lims1, Nodal, Gm47574, ENSMUSG00000037747, Gm22871, Gm22394, Rrp1, Atp5f1d,
Onecut3, Mknk2, Slc39a3, Cdk17, Gm16155, ENSMUSG00000111981, Gm36997, Mir6412, Mettl1, Eef1akmt3, Inhbe, Gm23819, Gm48815, ENSMUSG00000085803, Gm12055, ENSMUSG00000055010, ENSMUSG00000065889, 9930111J21Rik2, Zfp39, ENSMUSG00000086063, Trim11, 2310058D17Rik, Pmp22, Gm21988, Rnasek,
Gp1ba, Ggt6, Aspa, Glod4, Mrm3, Supt6, Sdf2, Ccnq, Rab11fip4os1, Hnf1b, Trim25, Spag9, Arl5c, Cacnb1, Pgap3, Gm11696, Cd300e, Gm26520, Rrm2, Gm29542, Gm16267, Mthfd1, Gm47525, Susd6, Noxred1,
Gm47196, Gm19951, Tdp1, Serpina3g, Mok, 4921507G05Rik, Gm48248, ENSMUSG00000094533, Ighv1-53, Ighv1-64, ENSMUSG00000093765, Gm47514, Gm48776, ENSMUSG00000105014, ENSMUSG00000105839, H2ac4, ENSMUSG00000106203, Cdkal1, ENSMUSG00000085620, Serpinb1c, Id4, A330033J07Rik, Ptpdc1, ENSMUSG00000113329, B230219D22Rik,
Slc71a2, Zfp87, Gm26965, Gm29318, Gm37708, Gm807, Naip2, Htr1a, Gm4939, Gm49616, ENSMUSG00000088682, Itih4, Wapl, ENSMUSG00000115007, Gm49101, Gm15601, Cgrrf1, ENSMUSG00000061510, Ktn1, Gm22354, Gmpr2, Nedd8, Cma2, ENSMUSG00000090881, Mipep,
Mipepos, ENSMUSG00000087652, ENSMUSG00000114621, Pdlim2, Akap11, Sugt1, ENSMUSG00000084476, Gm49207, ENSMUSG00000115441, Cdh10, Col22a1, Slc33a2, C030006K11Rik, ENSMUSG00000097057, Ncf4, ENSMUSG00000092494, Rps19bp1, Atxn10, Mov10l1, Arsa, Gm10337, Mefv, ENSMUSG00000077350, Gm18335, AU015336,
Gm26834, Gp5, Pak2, Pigx, Cep19, Gm49600, ENSMUSG00000097896, Btg3, Ncam2, Son, Mcrip2, Tmem217b, Tbc1d22b, Tmem217, Gm28052, Zfp870, Tap1, Psmb9, Slc35b2, Ttc27, Fez2, Mcfd2, Mtpap, ENSMUSG00000117652, Rbbp8,
Gm50069, ENSMUSG00000117536, Zfp24, Reep5, ENSMUSG00000117727, Gm10544, Taf7, Ndfip1, Yipf5, Sncaip, Isoc1, Seh1l, Gm26910, ENSMUSG00000117891, Poli, Gm50211, ENSMUSG00000117842, Klc2, ENSMUSG00000117710, Drap1, Dpf2, Gm42067, Slc22a30, ENSMUSG00000087830, Taf6l,
Ms4a1, Ms4a3, Mrpl16, Gm50114, Kif11, Cyp2c40, Cyp2c54, Zfp518a, Mir8092, Mir5114, 1700054A03Rik, Gm16299, ENSMUSG00000025783, Dnajc1, Tmem250, Brd3, Mrps2, Cercam, Gm14487, Mir3154, ENSMUSG00000089596, ENSMUSG00000084908, Mrrf, Rbm18, Cacnb4,
Gm13535, Gm13580, Ube2e3, Gm13686, Btbd18, Aplnr, Mir670, Katnbl1, Gm13973, Plcb2, Fgf7, Bub1, Gm14092, Nfs1, Romo1, Ndrg3, 1700060C20Rik, Gm16751, ENSMUSG00000099632, Gnasas1, ENSMUSG00000098342, ENSMUSG00000098535, Gm37421, Slc10a5, Gm38303,
Naaladl2, Gm37024, Afg2a, Nudt6, Larp1b, Gm43804, Gm43730, Selenot, ENSMUSG00000103620, Mrpl24, Iqgap3, 1500004A13Rik, Rusc1, Ltap1, Ubap2l, Gm53012, H2ac20, Gm42819, Hsd3b5, Tmem167b, Rtca, ENSMUSG00000105959, Gm31121, Chchd7, Sdr16c6,
ENSMUSG00000092724, 1700123M08Rik, Lrrc69, Gm12366, ENSMUSG00000094959, Mir5123, Hacd4, Pdzk1ip1, Nfyc, Azin2, Pla2g2c, Ubxn10, ENSMUSG00000086528, Gm6650, ENSMUSG00000096936, ENSMUSG00000054116, Khk, Trmt44, Zbtb49, Lyar, Gm43022, Ccdc149, Gm42725, Atp8a1, Gm5108,
Antxr2, ENSMUSG00000088474, Mmab, Mvk, ENSMUSG00000086054, Hnf1aos2, AI480526, Cdk2ap1, Gm10382, Chchd2, Eln, ENSMUSG00000107318, Fbxo24, Zkscan1, Kdelr2, Gm20635, ENSMUSG00000107271, Brca2, Wasl, Akr1b8, Braf, Rarres2, Hoxa3, ENSMUSG00000108081, Rmnd5a,
Vamp5, Ankrd53, 1700124L16Rik, ENSMUSG00000088849, D6Ertd527e, Rad18, Gm18485, Il17ra, ENSMUSG00000030337, Gm44238, ENSMUSG00000080921, Slco1a1, Cacng8, Gm9567, ENSMUSG00000109594, Prkd2, Zfp296, Ryr1, Hamp, Zfp975, ENSMUSG00000087834, Gm44532, Gm28744, Rps13-ps2, Mogat2,
Spcs2, Itpripl2, Nsmce4a, Pidd1, Tssc4, Tex29, Gm45520, Vps37a, Helt, Zfp963, Zfp882, Tpm4, Med26, Nod2, Mt4, 6430548M08Rik, Rpl13, Vps9d1, Mmp7, Cep126, Gm37192, Gm10686, Fdx1, Cyp1a2, Adpgk,
Snapc5, Gm27255, Gm36936, Gm38254, ENSMUSG00000065037, Gm47499, Bckdhb, Gm36278, Gm38091, Atr, 1700065D16Rik, Amotl2, 4930447F24Rik, Impdh2, Ngp, ENSMUSG00000098345, Bcl2a1c, Gpd1l, Gm47064, Clec3b, Limd1, Ppp2r3d, Cdk16, Sowahd, Phka1,
Rbbp7, Sdhaf4, ENSMUSG00000102495, Mir6896, Gm37347, Gm8326, Akap19, Pgap1, ENSMUSG00000100202, ENSMUSG00000103822, 4933402D24Rik, Cryge, Bard1, ENSMUSG00000101617, Gm29358, Ttll4, Ptprn, Ugt1a8, ENSMUSG00000082431, Gpr39, Nucks1, Zbed6, Zc3h11a, Gm28277, Cfhr3,
Cfhr4, ENSMUSG00000100357, ENSMUSG00000104111, Gm38302, Tnfsf18, Slc19a2, ENSMUSG00000103400, Aldh9a1, Apcs, Gm38300, Gm37929, Raet1e, H60b, Tcf21, Slc16a10, Abtb3, Plxnc1, Gm47724, 4930532I03Rik, Lin7a, Rnf185, 8430429K09Rik, Tbrg4, ENSMUSG00000092626, Gm37312,
Cnot6, Zfp2, Kif3a, A430108G06Rik, Trim16, Dlg4, Ankfy1, Timm22, Gm22772, Rpl23a, Lyrm9, Rnf135, Slfnlnc, Dusp14, Dhx40, Trim37, Gm11491, ENSMUSG00000098641, ENSMUSG00000104896, ENSMUSG00000098925, ENSMUSG00000105115, ENSMUSG00000088485, Hexim2, Pecam1, Milr1,
Gm11706, Cpsf4l, Cd300a, Mir3968, Sec14l1, Sgsh, Slc26a11, Fasn, Narf, Gm38407, Crppa, ENSMUSG00000091007, Immp2l, 3110039M20Rik, 1810007C17Rik, Gm47431, Arhgap5, Atl1, Map4k5, Erh, Slc39a9, Pcnx1, ENSMUSG00000113776, 3300002A11Rik, Gm10433,
Serpina1a, ENSMUSG00000086432, Gm56487, Mir3071, Mir136, B830012L14Rik, ENSMUSG00000103898, ENSMUSG00000088442, H3c10, H4c11, ENSMUSG00000085331, H4c3, Gm11338, H3c3, ENSMUSG00000082861, Gm47754, Snrnp48, Tes3-ps, Prelid1, Zfp874b, Slc12a7, Gm48566, F2r, Gm48609, Trappc13,
Trim23, Shld3, Flnb, Dnase1l3, Pdhb, Gm8438, Gm48595, Wnt5a, ENSMUSG00000115828, Gm48933, Tox4, Rab2b, Gm8894, Zmym2, Sacs, Gm48433, Dpysl2, Gm5464, Cdca2, 4930431P22Rik, Dach1, Rpl37, Rai14, 4930556M19Rik, Dnah5,
Cox6c, Gm9501, ENSMUSG00000093695, Sharpin, Maf1, Apol6, Ift27, Gm49694, Mcat, Zbed4, Kif21a, Senp1, ENSMUSG00000097150, Pou6f1, Csad, Hoxc8, Zfp385a, Mgrn1, Ess2, Gm49776, ENSMUSG00000092545, Acap2, Slc49a4, Golgb1, Gm49599,
Cd200, Gm22576, Gm29686, Trmt10c, Riox2, Pou1f1, Gm22797, Mis18a, Urb1, Gm49614, Chaf1b, Gm7043, Tulp4, ENSMUSG00000116644, Tcte2, Gm49936, Zfp995, Gm7072, 6330415G19Rik, Gm49092, Gm50022, Ccdc78, Gm50007, Gm17218, Zfp799,
Gm50050, 1110038B12Rik, Gm25744, Abcf1, Polr1h, Polr1c, Yipf3, Trerf1, Gm16554, Prkd3, Gm49985, Dhx57, Morn2, Zfp36l2, Dync2li1, Gm49969, Zeb1, ENSMUSG00000103138, Usp14, Mib1, Npc1, Dsc1, Gm23207, Proc, Spata24,
Gm50318, Tcof1, Mir145a, Ccbe1, Gm15958, Pmaip1, Me2, 2900057B20Rik, Rttn, Mir6359, Gm50189, Rnaseh2c, Atg2a, Sdhaf2, Cpsf7, Mir101b, ENSMUSG00000117664, Wbp1l, Gm50273, Gm37340, ENSMUSG00000102196, Il15ra, Vim, Carlr, ENSMUSG00000089597,
Kyat1, Fubp3, Gm43128, Stom, Myo3b, Gm13631, ENSMUSG00000085439, Tspan18, Gm24644, Mettl15, Emc7, Tmem87a, Gm22953, Ebf4, Naa20, Cst7, Nsfl1c, Gm15557, 5430405H02Rik, Semg1, Pigt, Wfdc3, Gm23201, ENSMUSG00000077698, Slco4a1,
Tnik, Actl6a, Mgarp, Rab33b, Gm43805, Gm42607, Gm42608, Rap2b, Gm37696, Btf3-ps12, Cct3, Tsacc, Selenbp2, Gm42941, A230001M10Rik, Gm29560, Gm43099, ENSMUSG00000105371, Dbt, Gm18384, ENSMUSG00000104902, Sec24d, Gimd1, Gm43429, Gm567,
Gm43446, Selenof, Hs2st1, Odf2l, Gm25627, Gm42647, Pip4p2, Fam219a, Acnat1, Mllt3, Gm12631, ENSMUSG00000085710, Cyp4b1-ps2, ENSMUSG00000082592, Zfp691, Scmh1, Txlna, Crybg2, 1700037C06Rik, Gm13001, Rundc3b, Cacna2d1, Gm42660, Gm19088, 1700096K18Rik,
Xrcc2, Actr3b, Zfp513, Tmem129, Tacc3, Dcun1d4, Gm6116, 1700028K03Rik, Golga3, Myo1h, Rab35, 1110006O24Rik, Rasal1, Gm15749, P2rx7, Gm43409, Tmem248, Gm6598, Gtf2ird2, Chst12, Zkscan5, Gm20488, Rfc3, Thsd7a, Gm43924,
Smo, Ube2h, 1700095J07Rik, Mir7670, Fmc1, Gm4877, ENSMUSG00000108145, Gm28308, Jazf1, Sftpb, Dysf, Nfu1, Gm43923, Creld1, Mug1, Phc1, Clec4a1, Nop2, Emp1, Rassf8, Med21, Gm44270, Gm44151, ENSMUSG00000108761, Zfp446,
Sult2a-ps2, Fkrp, Dyrk1b, Fancf, 4833412C05Rik, Arnt2, Chrdl2, Trim30d, Or52n20, Gvin2, Pdilt, Lcmt1, Tmem219, Prr14, Ppp2r2d, Mapk1ip1, B930025P03Rik, Irs2, A230072I06Rik, Golga7, Gm45412, Ido1, Ash2l, F11, Naf1,
Slc18a1, Comp, Ces1e, ENSMUSG00000064494, Utp4, Chtf8, Derpc, Clec3a, Dynlrb2, Hsdl1, Usp10, ENSMUSG00000092329, ENSMUSG00000080549, ENSMUSG00000065915, Exoc8, Gm1110, Sc5d, Rpl26-ps6, Gm47596, Pts, Gm47077, Npat, ENSMUSG00000111180, Gm48855, Rbpms2,
Oaz2, Tpm1, Anxa2, ENSMUSG00000097211, ENSMUSG00000095555, Myo5a, Cdc50a, Irak1bp1, Slc35g2, Wdr82, Rassf1, Dclk3, Gm17157, Akap4, Pim2, Tbc1d25, Usp9x, Mir3110, ENSMUSG00000080555, Idh3g, Ssr4, Arhgap4, Gm9051, ENSMUSG00000099189, P2ry10,
Vegfd, Lincmd1, Mir206, Fam168b, Mir6897, Kansl3, Rev1, Fhl2, 1700066M21Rik, 4930558J18Rik, Nbeal1, ENSMUSG00000103215, Gm24942, ENSMUSG00000100437, ENSMUSG00000103996, Ugt1a2, Gm38312, Ilkap, Ndufa10, Gm17973, Gm37174, Map3k19, Arl8a, Gm28610, Cacybp,
4933417C20Rik, Gm37634, 4930558K02Rik, ENSMUSG00000104194, Usf1, Or6k14, Sdccag8, Gm37542, Gm10516, Gm37055, Gm29323, Slc18b1, Mettl24, Gm47473, Cep57l1, Snx3, 4933411G06Rik, ENSMUSG00000112270, Cbarp, Sirt6, Gm4799, Washc3, Scyl2, 1500026H17Rik, Ndufa12,
Gm47667, Gm47669, Gm47865, Rdh1, Rdh16f1, Zmiz2, Gm23109, Nudcd2, Il12b, Ebf1, Gm37695, ENSMUSG00000086981, Irgm2, Igtp, 4930438A08Rik, Snap47, Jmjd4, Zfp287, Fxr2, Asgr1, Slc16a11, Hic1, Mir3971, Nufip2, Vtn,
Tmem97, Mir193a, Gm24454, Suz12, Atad5, ENSMUSG00000109297, ENSMUSG00000083161, Ppm1d, Med13, ENSMUSG00000096205, ENSMUSG00000098943, ENSMUSG00000105025, Ppp1r9b, Gm11629, Gm25106, Atp6v0a1, Prr29, ENSMUSG00000085324, Myo15b, Afmid, Tk1, Card14, Gcgr, Gm45925, ENSMUSG00000112694,
1700022H16Rik, Ywhaq, Gm4419, Gm29968, Nubpl, Klhl28, Gm47556, ENSMUSG00000106138, Fntb, Flrt2, Serpina1b, ENSMUSG00000097451, Zfp839, 5033406O09Rik, Gpr132, ENSMUSG00000104422, ENSMUSG00000102313, ENSMUSG00000102332, Gm48620, Lyst, Yae1d1, Aoah, H2ac11, ENSMUSG00000105433, H2bc11,
ENSMUSG00000087220, Gm48706, LOC139441153, Drd1, Rnf44, Ddx41, ENSMUSG00000114633, Zfp708, Srd5a1, Nsun2, ENSMUSG00000113790, Gm49223, ENSMUSG00000052293, Gm30551, Sgtb, Rnf180, Depdc1b, ENSMUSG00000090358, ENSMUSG00000089785, Nt5dc2, Fbxo34, Trav12-2, Trav5-2, Mcpt8, Phf11b,
Nup58, Rb1, Dnajc15, Vwa8, Gm48971, Mir6391, Pcca, Gm22031, Gm16311, Agxt2, Gm26416, Gm49296, Snord123, Gm23475, A1bg, Hhla1, Khdrbs3, Hsf1, Bop1, Cbx6, Npcd, ENSMUSG00000116157, Samm50, Tubgcp6, Cpt1b,
Prickle1, Acvr1b, Cmarr, Anks3, Dnaaf8, Mettl22, ENSMUSG00000085732, ENSMUSG00000109857, Pla2g10, ENSMUSG00000098652, Mir484, Mapk1, Lztr1, Arvcf, Txnrd2, Iglv3, Gm49736, Bdh1, Lmln, ENSMUSG00000094020, Gm37311, Gm31641, Erg, Pde10a, Fam120b,
Gm6705, Gm6712, Vmn1r236, Zfp52, Zfp213, Mapk8ip3, Gm50275, Ilrun, Anks1, Zfp523, ENSMUSG00000117786, Slc37a1, ENSMUSG00000118295, ENSMUSG00000092512, Hsd17b8, ENSMUSG00000083522, Tubb5, Polr1has, Crisp1, Mir6976, Ppp2r5d, Mdfi, Adgre4, Ranbp3, Ddx11,
Smchd1, Gm49869, 2010106C02Rik, Calm2, Gm50396, ENSMUSG00000046487, Gm49972, Mppe1, BC031181, Gm50313, Hsbp1l1, Mbp, Mrpl21, Ighmbp2, Mir6984, Rhod, A930001C03Rik, Nrxn2, Gm14965, Uqcc3, Asah2, Gm50239, Hectd2, Gm38345, Cyp2c29,
Cyp2c38, Nolc1, Zfp950, Gm22005, ENSMUSG00000083407, Gm37730, Pfkfb3, Lrrc26, Grin1os, Lcn12, Ptgs1, Gca, Cybrd1, Agps, 4930440I19Rik, Lrp4, Ambra1, Cat, Scg5, Gm25857, Ehd4, Ganc, Ubr1, Cops2, Pced1a,
Rnf24, Gm14281, 5330413P13Rik, Cst3, Sla2, Gm14241, ENSMUSG00000083661, Rnf114, Atp9a, Pfdn4, Gm16796, ENSMUSG00000105205, Pcmtd2, Zfand1, Snx16, Cyp7b1, ENSMUSG00000102699, Ect2, 1700125G22Rik, Mir466q, Mir7008, Gm38000, Postn, Tsc22d2, Gm18717,
Il12a, Ppid, ENSMUSG00000074513, Lrba, Fcrl2, Msto1, Ivl, Gm12440, Mab21l3, Ptpn22, Gm43328, Slc72a1, 1700061I17Rik, Gm43157, Gm42874, Tet2, Gm42567, ENSMUSG00000105325, ENSMUSG00000106361, ENSMUSG00000086071, Smu1, Sigmar1, ENSMUSG00000085876, Col15a1, Tex10,
Mup3, ENSMUSG00000085404, C8a, Usp24, Ttc22, Glis1, ENSMUSG00000084673, Cyp4a12a, Exo5, Cap1, Pabpc4, Tmem222, Tas1r2, Fblim1, Tardbp, Pik3cd, Gm13065, Spsb1, Prdm16, Gtpbp10, Gm42675, Phtf2, Fosl2, ENSMUSG00000077696, Gm42478,
Arap2, Gm26725, Slc30a9, Arl9, ENSMUSG00000107232, ENSMUSG00000043618, U90926, Nup54, ENSMUSG00000106263, Nudt9, Acacb, Morn3, Vps33a, Tpst1, Castor2, Gm15627, Rcc1l, B230377A18Rik, Mettl27, Tfr2, Gm43397, 4930505K14Rik, Bet1, C1galt1, ENSMUSG00000086854,
Gm7463, Gimap6, Hoxa11, ENSMUSG00000086427, ENSMUSG00000098435, ENSMUSG00000098717, ENSMUSG00000098969, Hibadh, Tax1bp1, Gm43966, Vopp1, Tigd2, Gng12, ENSMUSG00000053442, Igkv1-108, Igkv12-89, Vmn1r44, Gm45901, Slc6a6, Zfand4, Gm6227, Mug7-ps, Gm38404, Gm15499, Myadm,
Gm15931, Zfp667, ENSMUSG00000082586, Zfp61, Shkbp1, Zbtb32, Lgi4, Etfb, Etfbl, Gm45713, Flt3l, Lin7b, Grwd1, ENSMUSG00000110020, Gm44510, Gm44937, Pcsk6, Gm20684, Gm44888, Me3, Gm44860, Acer3, Arhgef17, Usp17la, Far1,
Acsm3, Ppp4c, Phkg2, Gm28198, ENSMUSG00000108626, Gm16044, ENSMUSG00000086108, Gm45416, Fcer2a, Lig4, ENSMUSG00000109432, Gm45042, Gm16725, Hook3, Snx25, ENSMUSG00000110624, Gm45540, Sap30, 1700125H03Rik, Ifi30, ENSMUSG00000110575, Eps15l1, Gm45779, Large1, Gm5353,
Adgre5, Misp3, Irx5, Gm45774, Cpne2, Cx3cl1, Txnl4b, Dhx38, Mtss2, Dnaaf1, Slc7a5, ENSMUSG00000074052, Fsaf1, Gnpat, Mir21c, Dnmt1, Kri1, ENSMUSG00000097701, Or10g7, Ubash3b, D630033O11Rik, C2cd2l, BC049987, Sh2d7, Ppcdc,
Stra6, ENSMUSG00000088090, Calml4, Mir5626, Gm27152, Pigb, Pigbos1, Hmgcll1, Gm35262, Gm47410, Tmed3, Gm22717, Zic4, Atp1b3, Slc25a36, ENSMUSG00000106208, Sec22c, Ccr1l1, Mospd1, Fam50a, Lage3, Hsf3, Heph, Pja1, Awat2,
Rtl5, Slc25a53, Morc4, Vcf2, Reps2, ENSMUSG00000087677, Gm15246, Gm37277, Sgk3, Gm38033, Cox5b, ENSMUSG00000102676, Ercc5, Gm13754, Gmppa, Gm18666, Tnfrsf11a, Gm8080, Pfkfb2, Gm29427, ENSMUSG00000088779, Gm24086, Gm4258, ENSMUSG00000084557, Gm37328,
Gm38329, Gm37644, Gm29500, Sh2d1b1, B4galt3, ENSMUSG00000103958, Hnrnpu, ENSMUSG00000103636, Parp1, Gm36961, Bpnt1, Gm37942, Myct1, Fuca2, Gm24343, Gm48844, Gm5421, ENSMUSG00000111055, Mfsd4b2, Ddo, Ccdc162, Ostm1, Atg5, ENSMUSG00000112175, Gm23223,
Rpl27a-ps1, Gm48145, Tmem26, Gm33130, Rab36, Prmt2, E130317F20Rik, Zfp873, Timp3, Gm47081, Rmst, Socs2, Gm33543, Gm23105, Nap1l1, Kcnc2, Ptprr, Gm47009, Gm38141, Rdh9, Timeless, Pik3ip1, Gm12592, ENSMUSG00000084170, ENSMUSG00000118486,
Pold2, Egfr, Mir103-1, Hmmr, Pttg1, Btnl9, Flt4, Gfpt2, Rnf130, Tnip1, Usp22, Aldh3a1, Gm12309, Senp3, Gltpd2, ENSMUSG00000082405, Pex12, Aatf, Gm15893, C030037D09Rik, Gm23507, Scpep1os, Snora21, ENSMUSG00000065944, Snord104,
Gm22711, ENSMUSG00000105884, Mif4gd, Prcd, ENSMUSG00000098792, Gm11752, Fn3k, Dnmt3a, Gm47391, Klf11, Trappc12, Gm33308, Gm35135, ENSMUSG00000112412, ENSMUSG00000099250, ENSMUSG00000105145, ENSMUSG00000105398, Arf6, ENSMUSG00000052673, Mnat1, Gm47526, Acot6, Fos, Serpina3i, Mir3073a,
Mir3073b, ENSMUSG00000096150, Cdca7l, Sp8, Gm47813, Klf6, ENSMUSG00000113543, B230303A05Rik, Stard3nl, Gm42683, H2ac10, Tubb2a, ENSMUSG00000063166, Ddx46, Jmy, Gm15907, Ankrd31, ENSMUSG00000098836, ENSMUSG00000099323, ENSMUSG00000114307, Gm38397, ENSMUSG00000088814, Tcstv4, ENSMUSG00000089901, Wdhd1,
Socs4, Ear6, Slc39a2, Trdd1, Ebpl, Gm9275, Gm4775, Cldn10, Hs6st3, Nup155, Sub1, Gm49195, Gm49097, Gm49438, Gm48947, Pvt1, ENSMUSG00000098998, Gm49243, Ptk2, Gm49066, Ly6i, Apol10c-ps, Mpst, Sgsm3, Slc25a17,
Hdac10, Letmd1, ENSMUSG00000097827, Gm49684, Gm15651, Crygs, Cldn1, Iqcb1, Senp7, Samsn1, Gm30726, Gm49572, Gm49708, Gm49709, Ifnar2, 1700029J03Rik, Map3k4, 4732491K20Rik, Igf2r, ENSMUSG00000089525, Gm34567, Zfp960, Zfp820, Rpl3l, ENSMUSG00000118107,
ENSMUSG00000117171, Gm49839, Mapk13, Gm49868, Akap8l, Wiz, ENSMUSG00000084600, Ager, Cyp21a2-ps, C4b, Mir8094, Cdsn, H2-T23, Hsp90ab1, F630040K05Rik, ENSMUSG00000117269, Plin3, Lpin2, Lbh, Gm49880, Gm31235, Birc6, Vit, ENSMUSG00000096415, ENSMUSG00000092816,
Gm50265, Wdr55, 3222401L13Rik, Pcdhgc5, Rnf14, Gm50397, Dcp2, ENSMUSG00000118002, Gm50439, ENSMUSG00000118244, Ctdp1, Gm50404, AI837181, Arl2, ENSMUSG00000108414, Ms4a19, Gm38275, Mir496b, Gm50277, Gm16541, Gm24400, Cpn1, Gm50196, Cnnm2, Cfap58,
Dclre1a, Nhlrc2, Adrb1, ENSMUSG00000095530, ENSMUSG00000105118, Nmt2, Sfmbt2, Yme1l1, Mastl, Gpsm1, Surf6, Gm13412, ENSMUSG00000085429, Gm13593, Gorasp2, Gm26558, Cdca7, Gpr155, ENSMUSG00000087176, Atf2, ENSMUSG00000052371, Cwc22, Cstpp1, F2, ENSMUSG00000087018,
ENSMUSG00000083495, Gm13924, Muc15, Ccdc32, Tyro3, Pla2g4b, Hypk, Mrps5, Acoxl, Dnaaf9, ENSMUSG00000086831, Erv3, Kat14, Pet117, Psmf1, Cnbd2, Scand1, Gm11451, Oser1, Pkig, Zfp335, Zfp335os, ENSMUSG00000088063, ENSMUSG00000085914, Gm20431,
Peds1, Ripor3, Gm14236, Gm17308, Mrps28, Fabp5, Gm38151, Hps3, Usp13, Ccna2, Mfsd8, Gm2011, ENSMUSG00000105258, ENSMUSG00000105297, ENSMUSG00000085174, Gm25919, 4930402C01Rik, Mir15b, Mir16-2, Gm37558, Gm37892, ENSMUSG00000106508, Crabp2, Mef2d, Clk2,
Mtx1, S100a9, S100a11, ENSMUSG00000084846, Mrps21, C920021L13Rik, Gm43189, Ttf2, Atp1a1, ENSMUSG00000054379, Gm42699, Cfap276, Elapor1, Gm42593, Gclm, Ndst3, Gm25501, Gm42970, Papss1, Gm42880, Gm40153, Cenpe, Gm42705, Syde2, Gm37890,
Gm26456, Lrrc7, Fam110b, Mir6400, Ufl1, Gm12371, ENSMUSG00000095871, ENSMUSG00000087142, Cdkn2a, Gm12608, Gm24203, Dock7, Gm12706, Acot11, Elavl4, Efcab14, Mast2, Ipo13, Ppie, Zc3h12a, Adgrb2, Srsf4, ENSMUSG00000077323, Gm28872, Xkr8,
ENSMUSG00000083678, Usp48, 4930515B02Rik, Gm13062, Srm, Gm13071, Slc25a33, Errfi1, 1700045H11Rik, Gm37141, Tmem60, Orc5, 6030443J06Rik, Agbl5, ENSMUSG00000088514, Tnip2, Grk4, Gm42551, Klb, Gnpda2, ENSMUSG00000106783, Gm6366, Gm43147, ENSMUSG00000088742, Gm43545,
ENSMUSG00000099061, Gm29464, Gm26692, ENSMUSG00000105421, Ddx51, Noc4l, Gm43412, 4932422M17Rik, Cfap251, Gm43813, Gm42467, 9030607J07Rik, Tmem120a, Mblac1, Gm38232, Iqce, ENSMUSG00000084934, ENSMUSG00000097559, ENSMUSG00000106674, Gm22267, Opn1sw, Gm37728, Mgam, Ggct, Gm44127,
ENSMUSG00000040078, 4930553P18Rik, Gm44089, Gm44414, Cnbp, ENSMUSG00000107798, Gm44207, Hdac11, Xpc, Lsm3, Prickle2, Itpr1, ENSMUSG00000098674, Gm43935, Tsen2, Mkrn2, Gsg1, ENSMUSG00000085039, Cnot3, Rdh13, Pglyrp1, Sympk, Foxa3, Gpr4, Clptm1,
Gm45225, Sertad3, Ttc9b, Gm44684, Zfp626, Map4k1, Eif3k, Cox6b1, Siglecg, Pth2, Gm45309, Nipa2, ENSMUSG00000087178, Gm23042, Synm, Anpep, Gm26981, Kctd14, Gm7067, Tpp1, Bmal1, 1110004F10Rik, ENSMUSG00000087621, ENSMUSG00000108303, Gm23229,
Acsm1, Dcun1d3, Cln3, Coro1a, Cdipt, Cdiptos, Setd1a, Fus, Wdr11, Fgfr2, Plekha1, ENSMUSG00000093032, Or6ae1, Scgb1c1, C330022C24Rik, Cttn, Mcemp1, Gm7461, Gm6410, Slc10a2, 1810012K16Rik, Fnta, Gm39157, ENSMUSG00000109869, Tusc3,
ENSMUSG00000085445, Gm25309, Mir710, Rpl18a, Klf2, Scoc, Get3, Tnpo2, Gm27016, Kifc3, Pla2g15, ENSMUSG00000090039, Atp2c2, Irf8, Def8, Acta1, Abcb10, Cog2, Gm48478, Stt3a, Msantd2, Drc12, Sik3, Mir34b, Gm6980,
Mir5710, Celf6, Gm34424, Gm24526, Dis3l, ENSMUSG00000104953, Csnk1g1, Herc1, ENSMUSG00000086399, Myo1e, Rab27a, ENSMUSG00000111423, Gm39377, 4930429F24Rik, Htr1b, ENSMUSG00000065346, ENSMUSG00000102300, Gm20661, Slc26a6, ENSMUSG00000025646, ENSMUSG00000111564, Gm33460, Slc22a14, Mobp, ENSMUSG00000081661,
Apln, ENSMUSG00000084340, Fam90a1b, Apoo, ENSMUSG00000098262, Gm25107, ENSMUSG00000089342, Zrsr2, Gm25651, Neurl3, Gm16151, 9330175M20Rik, Gm36986, Aox1, Gm15464, Gm28927, Acadl, Rufy4, Cdk5r2, Sp110, Gm16094, 9930111H07Rik, Eif4e2, Gm28721, Gm28199,
Hes6, Gm26080, Gm23370, ENSMUSG00000106489, Gm25549, Ipo9, Phlda3, Gm6550, ENSMUSG00000079138, Rc3h1, Ifi206, ENSMUSG00000102187, Lin9, Cnih3, Gm37986, Gm37432, Gm32250, Adat2, Pex3, Gm48068, Ect2l, Epb41l2, Gm36908, Hey2, Gm47693,
Nkain2, Tspyl1, Wasf1, Smpd2, Ppil6, Sh3rf3, ENSMUSG00000055958, Sgpl1, Gm49454, Gm29774, Chchd10, Vpreb3, Pttg1ip, ENSMUSG00000111897, Stk11, Pcsk4, Reep6, Atp8b3, 4930486F22Rik, Gm18409, Glipr1l3, ENSMUSG00000096357, Stat2, Zc3h10, Gm11961,
Rasl10a, Gm25142, Ccdc117, Ogdh, ENSMUSG00000085665, Ahsa2, 1700030C12Rik, Gm47279, Gm12108, ENSMUSG00000076031, ENSMUSG00000092894, Hnrnpab, Fnip1, Anxa6, Guk1, Rai1, Ncor1, Stx8, Gm12317, Slc43a2, ENSMUSG00000109715, Adap2, ENSMUSG00000089508, ENSMUSG00000085972, B230206L02Rik,
Hoxb4, Mir10a, Pip4k2b, Mir8102, Zpbp2, Nr1d1, Wipf2, ENSMUSG00000091478, Mpp3, Rundc3a, ENSMUSG00000078635, Myl4, Ern1, Mrpl58, Prpsap1, St6galnac2, Rptor, Gm11774, Gm12589, 1110002L01Rik, Gm48584, Slc66a3, Atp6v1c2, Gm48667, Gm31508,
Cbll1, Gm47488, ENSMUSG00000113392, Snx6, Psma6, Slc25a21, Prpf39, ENSMUSG00000113228, Rps29, ENSMUSG00000099021, ENSMUSG00000105788, ENSMUSG00000106279, ENSMUSG00000084463, Ppm1a, Zbtb25, Zfp36l1, Ahsa1, ENSMUSG00000106561, ENSMUSG00000113011, Eif1ad15, Gm47415, Gm40893, Eml5, Gm47132, Unc79,
Serpina10, Serpina1f, DQ267101, 4930595D18Rik, Mir203, Crip2, Crip1, Ighv8-13, Gm18362, Nkapl, H2ac12, H3c4, ENSMUSG00000089749, Gm6093, Gm47916, Gm48703, Dsp, ENSMUSG00000103789, Hivep1, ENSMUSG00000062282, ENSMUSG00000114810, Gadd45g, Auh, Rab24, Dbn1,
ENSMUSG00000114663, Habp4, Gm36607, Gm47469, ENSMUSG00000086743, Rfesd, Gm46388, ENSMUSG00000084423, Tbca, Gm48730, Gm34388, Naip1, Slc30a5, Gm29502, Gm15286, Setd9-ps, Gm47464, Gm47336, ENSMUSG00000084541, Gm21738, Mss51, Sec24c, ENSMUSG00000097002, Glt8d1, Spcs1,
Gm49145, Gm48911, Mettl3, ENSMUSG00000072492, Cryl1, Phf11a, Dock5, R3hcc1, Dis3, Uchl3, Fbxl3, Scel, 4930524C18Rik, Tgds, Gpr18, Lifr, Gm5468, Mir3964, Gm22208, Rnf19a, Gm49185, ENSMUSG00000095792, Ly6g2, Zfp623, ENSMUSG00000092920,
Exosc4, Lgals2, Gm10865, Polr2f, 1700088E04Rik, Gtpbp1, Cyb5r3, Rabl2, Ddx23, Troap, Gm34284, Mcrs1, 1700120C14Rik, Gm49492, Smagp, Rarg, ENSMUSG00000089861, Smpd4, Gm46545, P3h2, Apod, Ncbp2, Ncbp2as2, Wdr5b, ENSMUSG00000116827,
Gm22422, Gm18550, Atp5po, Setd4, Vps26c, Gm49928, Dynlt1f, Rnaset2a, Gm49673, Wtap, ENSMUSG00000116768, Zfp983, ENSMUSG00000117070, Zfp994, Gm49935, Tbl3, Ift140, Cramp1, Sox8, Cerox1, Chtf18, Rpusd1, Rab11fip3, Gm50017, Ndufv3,
Gpsm3, Rnf5, Ppt2, Gm20460, Cd2ap, Gm50461, Treml6, Hdgfl2, Plin5, Uhrf1, Ptprs, Ankrd12, Gm49940, Gm17097, ENSMUSG00000073374, ENSMUSG00000117096, Rasgrp3, 4933433H22Rik, Gm24492, Gm1976, Gm7527, Epb41l4aos, Gm23639, E230025N22Rik, Pcdhgb1,
Gm8302, Kcnn2, ENSMUSG00000118074, Gm41724, Csnk1g3, Camk2a, Mir6983, Lipg, ENSMUSG00000094153, Ctif, ENSMUSG00000118311, Ier3ip1, ENSMUSG00000117732, ENSMUSG00000117888, Ndufv1, Aip, Syt12, Rbm4b, Znrd2, Gm50387, Gpr137, Bad, Ubxn1, Mir6993, Or10v1
